cortical cytoskeleton
Aspergillus nidulans FGSC A4, Gene Ontology annotations

The portion of the cytoskeleton that lies just beneath the plasma membrane.

Identifier: GO:0030863
Parent terms: is a cytoskeleton; part of cell cortex
Child terms with annotated genes: cortical actin cytoskeleton (44); cortical microtubule cytoskeleton (1); eisosome filament (2)
Aspect: cellular component
Evidence codes: IBA biological aspect of ancestor

Genes annotated directly (2):
- ANIA_04919 (actin-related protein 2/3 complex subunit 5 family protein): is active in, IBA
- cap1: is active in, IBA

Further genes annotated to more specific terms (46):
acnA, ANIA_00140, ANIA_00184, ANIA_00317, ANIA_00605, ANIA_00673, ANIA_01462, ANIA_01768, ANIA_02317, ANIA_02516, ANIA_02756, ANIA_03732, ANIA_03815, ANIA_03931, ANIA_04085, ANIA_04168, ANIA_04463, ANIA_04706, ANIA_04963, ANIA_05217, ANIA_05686, ANIA_05778, ANIA_06341, ANIA_06732, ANIA_07707,
ANIA_07760, ANIA_08065, ANIA_08698, ANIA_08751, ANIA_08831, ANIA_09463, ANIA_10288, ANIA_10714, ANIA_10942, ANIA_10980, ANIA_11104, ANIA_11139, cap2, capA, cdcA, end3, klpA, myoA, pan1, sac6, sepA
